Organism: Homo sapiens
Source: Human Phenotype Ontology gene annotations

Genes with this phenotype in their diseases (9):
- AHDC1 (AT-hook DNA binding motif containing 1): AHDC1-related intellectual disability - obstructive sleep apnea - mild dysmorphism syndrome (OMIM:615829, 1/4)
- ALPK3 (alpha kinase 3): cardiomyopathy, familial hypertrophic 27 (OMIM:618052, 2/2)
- AMOTL1 (angiomotin like 1): craniofaciocardiohepatic syndrome (OMIM:621192, 2/2)
- FOXI3 (forkhead box I3): craniofacial microsomia 2 (OMIM:620444, 1/10)
- GRHL3 (grainyhead like transcription factor 3): Submucosal cleft palate (ORPHA:155878, frequent)
- RPL17 (ribosomal protein L17): Diamond-Blackfan anemia 22 (OMIM:621262, 1/3)
- UBB (ubiquitin B): Submucosal cleft palate (ORPHA:155878, frequent)
- UNC13A (unc-13 homolog A): neurodevelopmental disorder with hypotonia, epilepsy, and absent speech (OMIM:621455, 1/1)
- ZRSR2 (zinc finger CCCH-type, RNA binding motif and serine/arginine rich 2): orofaciodigital syndrome 21 (OMIM:301132, 1/8)

Further genes annotated to more specific terms (81):
STAC3 FOXP2 ORC4 RNU4ATAC KAT5 CUL3 KAT6B DAG1 ORC1 HS2ST1 RPS23 CDT1 DHCR24 POMGNT2 PPP2R5D COL2A1 FKRP CTNNB1 PTDSS1 LMNA CDC45 NONO SIX3 POMGNT1 POLR3A
ZMPSTE24 SON AMMECR1 TCTN3 IPO8 KCNK9 DGCR8 SMCHD1 PRR12 TP63 DGCR2 ZEB2 KRAS CDH11 STAG2 AMER1 HYLS1 CRPPA SIAH1 DGCR6 BCOR POMK SOX6 GMNN MAP2K2
SOX9 SMAD4 CDC6 BRAF GDF11 POMT1 FKTN LARGE1 COL4A1 HAAO PRKAR1B HYAL1 ZSWIM6 KIF7 BICRA GNPAT RAD21 B3GALNT2 TBX1 SET PIEZO2 RXYLT1 DONSON ORC6 POMT2
ESS2 B4GAT1 CARS1 NEK1 MAP2K1 WBP11

Phenotype: Submucous cleft palate
A cleft of the muscular portion of the palate that is covered by mucous membrane.
Identifier: HP:5201016
Synonyms: Submucosal cleft palate; Submucous clefting
Parent terms: is a Cleft palate
Child terms with annotated genes: Submucous cleft hard palate (72); Submucous cleft soft palate (12); Submucous cleft of soft and hard palate (2)
